Elevated circulating luteinizing hormone level
Homo sapiens, DisGeNET, all sources

UMLS: C4023101
Class: Finding

Score 0.1 to 0.3 (23):
NR0B1, AR, CYB5A, CYP11A1, CYP17A1, ESR2, NR5A1, GATA4, GDF9, HSD3B2, MAP3K1, SOX9, SRY, VAMP7, WT1, ZFPM2, WWOX, PPP2R3C, FANCM, DMRT3, MCM8, KISS1R, NSMCE2
